Organism: Drosophila melanogaster
Source: Gene Ontology annotations
Aspect: molecular function
Evidence codes: IBA biological aspect of ancestor; IDA direct assay

Genes annotated directly (1):
- msl-3 (male-specific lethal 3): enables, IDA PMID:20657587; IBA

GO term: histone H4K16ac reader activity
A histone reader that recognizes a histone H4 acetylated at lysine 16.
Identifier: GO:0140046
Parent terms: is a histone H4 reader activity
